Organism: Danio rerio
Source: FishEnrichr library Anatomy GeneRIF
Set type: genes linked to the term through PubMed papers that mention both

Genes (15):
bmp2b calcr cyp26a1 dyrk1b foxa2 foxa3 foxd3 fzd2 fzd9b sox18 sox7 vegfc wnt8-2 wnt8a zmiz2

Gene set: dorsal axial hypoblast
